Organism: Homo sapiens
Source: miEAA, miRTarBase mature

microRNAs (4):
hsa-miR-215-5p, hsa-miR-25-3p, hsa-miR-30e-5p, hsa-miR-324-3p

microRNA set: NOL12
